Gene set: SIHA
Species: Homo sapiens
Database: Enrichr library DepMap CRISPR GeneDependency CellLines 2023
Set type: genes whose CRISPR knockout reduces the fitness of a cancer cell line
Resource: https://depmap.org/

Genes (226):
MIX23, CREBBP, IPPK, AMY2A, COA5, ATP5ME, UGP2, COX6C, PPARGC1B, C18ORF21, RASGRP2, ATXN10, KLF5, SSBP1, POM121, RSPH9, NUP35, PDCL, SLC38A2, ISCA1, OR8A1, KRT33A, SPAG5, CA5A, NDUFA6,
NDUFA8, KRAS, RPL41, KAT7, GOLGA8N, CNN2, CHD8, DPY30, CHCHD5, SCNM1, NDUFAF7, UQCRB, PFAS, NDUFA9, AQP7, USP18, UXS1, MRPL12, GOLGA8R, MT2A, PEAR1, NFU1, LRRC71, UBE3A, ITGA7,
SLC25A38, COX5B, PDCD6IP, HNRNPA1, EIF3K, INHBE, KRTAP10-9, TXNRD1, PC, SAMD4B, THRAP3, TFAP4, PARS2, RHBDF1, C9orf78, NDUFV1, GLRX5, QRSL1, TPRKB, PRDM10, NMNAT1, C1QTNF4, SNRNP48, DSCC1, COASY,
MED24, FGFR1, PI4KB, ASNS, PIK3CB, RHOA, FPGS, GSDMA, KPNA6, BTAF1, NXT1, EXT1, WDR59, NDUFA2, CARM1, CCNC, CD276, FDX1, THOC6, KEAP1, MRPL54, SLC2A1, KDM4A, CDC42SE1, NACA2,
MIB1, NAA35, PRUNE1, SLC25A5, NDUFAF4, NDUFS1, LGALS9B, GCN1, MED7, BCS1L, EXTL3, EIF3L, METTL17, BAP1, PPY, IMPDH2, LSM12, PIK3R4, MT1G, UNC50, GOLGA6D, GFM1, PPIH, CNOT11, EIF2AK4,
NDUFB8, TSACC, ATP5PF, AGAP9, CHTF8, ATP5MG, SLC25A51, FKBP1A, MED19, FERMT2, GLUL, BRAP, LRRC37B, CAND1, PRCC, TOR2A, KRTAP4-3, SCAF1, HJV, SETD1B, CACNB3, KRABD5, IGF2BP2, PSTK, NAMPT,
CUL2, DCAF15, CWC25, TAF13, H2AC7, PDPR, EIF5AL1, NDUFS2, ORC3, ATP5PO, EXT2, RFK, MDH2, COX6B1, GJA3, OR10A4, LST1, TNNT2, SHLD2, COXFA4, CTDNEP1, PDCL3, TEFM, FIS1, MRPS15,
RPIA, CCDC88B, NDUFB4, CPAMD8, MYO1H, NPEPPS, LIAS, RHPN1, BRD2, GOLGA6L6, H2BC3, UFC1, ITGB5, NOA1, KRT18, SLC25A25, B3GAT3, UBE2V1, MRPS35, ITGAV, UAP1, ZER1, PGM3, UTP14A, DNAJC19,
MRPS27, MKRN1, SAP130, MED25, PPCS, HNRNPA1L2, EFNA3, TRIP13, EIF5B, CIT, ALX3, KIF14, CTAGE9, PCNP, DICER1, CEP55, ASH2L, BOLA3, CHTOP, DLD, ABHD17A, DCTN1, KCNJ9, CHST8, YEATS2,
LGALS9
